Clostridium pasteurianum: curated Gene Ontology annotations
Source: UniProt-GOA
Evidence codes: ISS sequence or structural similarity

cytoplasm (cellular component, GO:0005737)
- P23161 (Putative peroxiredoxin in rubredoxin operon): located in, ISS
- thl (Acetyl-CoA acetyltransferase): located in, ISS

plasma membrane (cellular component, GO:0005886)
- psd (Phosphatidylserine decarboxylase proenzyme): located in, ISS

3-hydroxyacyl-CoA dehydratase activity (molecular function, GO:0018812)
- crt (Short-chain-enoyl-CoA hydratase): enables, ISS

NAD binding (molecular function, GO:0051287)
- gap (Glyceraldehyde-3-phosphate dehydrogenase): enables, ISS

acetoacetate decarboxylase activity (molecular function, GO:0047602)
- adc (Acetoacetate decarboxylase): enables, ISS

acetyl-CoA C-acetyltransferase activity (molecular function, GO:0003985)
- thl: enables, ISS

dihydroxy-acid dehydratase activity (molecular function, GO:0004160)
- ilvD (Dihydroxy-acid dehydratase): enables, ISS

glyceraldehyde-3-phosphate dehydrogenase (NAD+) (phosphorylating) activity (molecular function, GO:0004365)
- gap: enables, ISS

phosphatidylserine decarboxylase activity (molecular function, GO:0004609)
- psd: enables, ISS

thioredoxin-dependent peroxiredoxin activity (molecular function, GO:0140824)
- tpx (Thiol peroxidase): enables, ISS
